Thylakoid membrane
Homo sapiens, Enrichr library Jensen COMPARTMENTS

Set type: proteins located in a subcellular compartment
Resource: http://compartments.jensenlab.org/

Genes (196):
PCOLCE, AP4M1, TGM2, BFSP2, ITGA2, PDIA2, C4B, EDIL3, SMAD4, R3HCC1L, TAX1BP3, C4A, CPE, CLPP, CTDP1, CTU1, FADS2, CACNB4, IGSF8, TGM3, SPMAP2, TGM1, ARPP21, CLDN4, DECR1,
MN1, TTK, CAVIN2, ETHE1, GZMM, CLPTM1L, CSNK2A1, LPO, VARS2, HSPA6, ATPAF1, CDSN, LRRC25, COLEC12, RUNX1T1, GSTO2, FDXR, FDPS, AKR1C3, NAT8, SP100, TRIT1, APEX1, RPE, WDTC1,
ACKR5, SCD, CNTN3, DNPH1, RNH1, YME1L1, SNTG2, AGPAT3, SLC16A8, NETO2, SHMT2, TRARG1, TERC, NME4, COPRS, BAG6, PGAP3, CBX8, RNPEP, STOM, TRNT1, EFS, FES, HSPB8, ACE2,
APC2, BLVRB, AKTIP, AP2B1, NFYA, KRT23, NINL, HSPD1, SAMHD1, FBP2, PPP4R3B, SCGB1D4, MT-CYB, MGAM, CPA2, SAR1B, FDFT1, PPP1R14A, TGM4, PRDM10, ATP5PF, FAAH, TMF1, NOA1, CGA,
RBSN, SH3TC2, OMA1, PDCL3, SCARA3, GAPDH, FBP1, TAP1, YJU2B, PES1, ATP5IF1, CYP26A1, CA5A, RPS18, NFYC, ATP11A, DHX9, F2, CHRDL2, CLPS, SMPX, SPATS1, ADAMTS18, LY6K, COL2A1,
KLHL27, SHMT1, CDIPT, ATP7A, KRT86, MT-TM, UQCRFS1, CPEB1, TRO, PSEN1, AP1S1, PXT1, SRI, GPR152, TP53INP1, PECR, HOXC6, CYP2C18, SLC27A1, MT-CO3, DYNLL1, EPHA2, AGPAT5, RBFA, TXN,
LMOD1, SPX, CA1, IMPACT, DRAP1, SRP54, OPHN1, XK, ADAMTS2, LYZ, CYP24A1, MOSPD3, NFYB, ATP4A, CAT, ATP5F1E, EPHB2, PHLDA2, AGPAT4, FBN1, C1orf210, PRDX5, H19, SYMPK, HSPA4,
CPA1, CMBL, ATP12A, CCS, OXA1L, PIPOX, NAB1, CA7, CARS1, CACNB3, ME3, PNLIP, OVGP1, BMPR2, PC, CSNK1G3, CA6, AP2S1, GGT5, HCFC1, TYRP1
